Organism: Canis lupus familiaris
Source: Gene Ontology annotations
Aspect: molecular function
Evidence codes: IEA electronic annotation

Genes annotated directly: enables, IEA (5):
ABCC2 LRP6 SLC17A3 SLC22A2 SLC7A8

GO term: toxin transmembrane transporter activity
Enables the transfer of a toxin from one side of a membrane to the other. A toxin is a poisonous compound (typically a protein) that is produced by cells or organisms and that can cause disease when introduced into the body or tissues of an organism.
Identifier: GO:0019534
Parent terms: is a transmembrane transporter activity
